Organism: Gallus gallus
Source: miEAA, miRBase Pubmed precursor

microRNAs (6):
- gga-mir-2126
- gga-mir-2127
- gga-mir-2128
- gga-mir-2129
- gga-mir-2130
- gga-mir-2131

microRNA set: 19328789
